Organism: Homo sapiens
Source: Enrichr library ENCODE TF ChIP-seq 2015
Set type: target genes near binding peaks of a transcription factor in ChIP experiments
Resource: http://genome.ucsc.edu/ENCODE/downloads.html

Genes (913):
ALG3, RPPH1, TUT1, MARCHF10, SLC16A6, ECI1, DCPH1, CKAP2L, B3GAT3, PSMD2, IREB2, LOC146336, FAM43A, ZNF572, ZNF750, SMIM12, PLEKHA3, EHD3, GABPB1-IT1, KCNT1, XXYLT1, CCDC6, FRMD3, JUNB, DSTN,
ZMIZ1, DARS2, LOC728066, MRPL44, NKIRAS2, ZNF786, CALB1, REXO4, CFAP276, SCARNA2, SLC25A51, LOC100133612, MTERF1, VGF, FAM133B, CREM, CCPG1, MBD2, RHOBTB3, IVNS1ABP, CNOT2, FRMD8, ARF6, NEBL, FSD1L,
FBXO34, CHD1L, TDRD7, CYB5A, NDUFAF1, SLC25A45, MAP7, ERI2, LY6E, WWTR1-AS1, RASGRP1, KRIT1, ADAMTS17, DHODH, CLCF1, NHLRC3, TFB2M, ANTXR1, ZNF775, TTF2, NBAS, TSFM, FERMT2, TMEM181, ANAPC2,
MYBL1, BLM, SPRED2, GTPBP10, ATAD2B, TSPEAR, SCRN2, CEP55, AP1S3, SLC39A6, SPSB2, SVIP, SEPHS2, HOMEZ, MRPL41, POLE3, ANO6, DRAP1, STEAP4, THAP7-AS1, SLC7A6, IMP3, LRRC59, PIEZO1, MRPL48,
RIPK2, APMAP, SLC25A40, FANCI, ATF6, SLC7A11, VCPKMT, PAPOLA, NUCKS1, DCAF5, CENPK, MEF2D, WDR89, RRS1, RBM14, NSUN5, RIOK1, CIP2A, BBS5, LOC100507501, PRECSIT, AEN, EPHB4, HIBADH, MAD2L1,
TMEM268, ANKRD34A, PPP1CB, IFT46, ADAM22, LOC401397, TRIP4, GPER1, IFT43, ESRP1, SRI, LOC100506190, KTN1-AS1, NUP54, TTC27, GCLM, REPIN1, APBB2, EXOC5, SULT2B1, PRPF18, ANXA4, CDC16, POLR2A, CIB3,
PTGR2, LMBR1, DLL4, IFT56, C9orf85, ABHD10, CA12, NME1, RNF144B, STOML1, SIX5, ZNF579, CRABP2, ERBB3, UGP2, CDS1, TRIM59, TTC5, LYPD6, DRG2, NHEJ1, WDR36, MBOAT1, E2F7, CBLL1,
NAMPT, SEMA6A, RAD1, ADPRM, PIP5K1A, NAPEPLD, CYB5R4, PAN3-AS1, UBE2O, LOC100499227, MED23, ANKEF1, CREB1, CAGE1, RNF43, ZNF276, NXT1, TP53INP1, VAX2, ANXA5, MAST4, MUC5B, NXPH3, YIF1A, ZNF410,
ETFA, ZNF669, CEP135, IAH1, ELAPOR1, TYW2, TADA1, RRM2, CSPP1, XKR9, DECR1, JUN, PDSS2, PDP1, MYL12B, CIB1, LOC100131060, TRIM56, CITED2, YBEY, NUDCD1, NXNL2, NDUFAF6, DNAJC7, ATP5F1E,
CCDC9B, GLIPR1L1, DZIP3, GABPB2, PIAS3, GNS, LOC401109, BBS4, ZNF281, L3HYPDH, THAP7, FAM50B, IER3, TPK1, SEMA3C, NSUN3, PAXBP1, CTBP2, RRM2B, VMA12, NMBR, RPL26, CCDC142, NOL8, SSNA1,
SMC3, SSBP1, PA2G4, MCIDAS, FAABTP, GLCCI1, PGD, PCLO, SLC25A30, LRRC49, SMARCA5, MFSD1, ATR, RMND5B, ZNF696, AFTPH, ACBD7, MACC1, ATP5MJ, LIPT2, FAF1, ZDHHC17, PTPN4, RUSF1, GEN1,
CA2, SMC6, CTNNB1, AP1G1, SYT8, LIX1L, LLGL2, BBOF1, PARPBP, MED18, C2orf69, PPP1R3C, HSP90AB1, NUF2, NAA20, C2orf15, TTC21B, INPP5K, KLHL12, ZNF25, ACTR10, TMEM168, SUGT1P3, ABHD17B, MTIF2,
DDX5, AFG2A, SLC29A2, WDR31, SYNJ1, OPA1, RAB14, NAGPA, ABCB10, VPS9D1, TFF1, OVOL2, ANKRD46, CCND1, GMEB2, STARD10, SPAST, ATIC, ZFP36L1, SLX9, RHOC, MKRN2, RBBP8NL, ARL4A, ALDH7A1,
TSLIG3A, SGMS2, PAXBP1-AS1, RAB11A, NEIL3, CBLB, MTIF3, FKBP4, CLPX, LRP10, ARHGAP10, THAP10, RFC3, SPHK2, ZNF783, SOX4, GPR87, SPPL2A, SCGB1D2, C1orf174, ZNF346, STARD4, POLE, MACROD1, RFESD,
CERCAM, VPS72, RBM14-RBM4, EXOSC4, ZNF76, MAP2, SAPCD2, TCHP, ATP6V0D1, ZNF77, GADD45G, TOP6BL, POLR3GL, GRHL1, MTRFR, ELP2, ZNF337, VPS35L, TARS1, AGR2, PRKAB2, ACTN1, FOXO3, ALDOA, EPHA4,
CYREN, DCAF4, ZEB1-AS1, MRPL12, ZBTB1, SNHG12, GSTCD, STX8, BTBD1, DDX59, E2F3, LOC144486, DHFR2, CDKN2D, HUS1, BRIX1, NANP, MIR4505, TRAF3IP2-AS1, ADGRF4, ACTR2, ARPC5, GAS2L1, IQGAP1, INTS13,
USP12, ZNF764, CIDECP1, RSRC1, NSUN7, RPL30, COPS3, RPL18, EIF5B, PYCR3, SGO1, GTF3C6, NFE2L1, WBP4, PCK2, F7, PPM1K, LOC100128126, SKIL, SLC44A1, PSMG1, FIBP, MPHOSPH10, HSP90AA1, TGFB2,
KLHDC4, DKK1, TROAP, PSEN2, RAPGEF6, SNX11, RNU4ATAC, GLG1, KRT80, OTX1, SLITRK6, KMT5A, OLMALINC, ZNF282, RO60, ENY2, UBALD1, SMIM5, CRBN, SVOP, STX16-NPEPL1, SOCS4, PIERCE1, TGFBR2, RGL2,
SLC39A3, DOP1B, PRELID2, TMEM167B, POLQ, TPRKB, POLR2D, TBC1D23, CAND1, GNPNAT1, METTL23, IPMK, HPD, FGF12, TARS2, VEZF1, ZC3H18, C5orf15, ABRACL, NDUFAF4, PEMT, PDS5A, MTERF4, LRR1, CYB561,
SLC39A13, SLIRP, C18ORF21, ATRAID, SNAPC5, TSG101, RNF166, STMN3, RPSA, SEC22B, TMEM219, DUSP6, CD55, COQ6, ZHX1-C8orf76, POLR3C, FBXO32, DCAF11, FUCA1, APBB3, ZC3H15, USP2, PPP1R13L, TPH2, TBL1X,
CFAP69, NOC3L, ACKR3, KAT2B, GMPR, KIAA1586, GPRC5C, MYO10, SNX4, PWP2, DCTPP1, RNF19A, TP53, LSM3, POC5, TTK, TMPRSS11F, TFF3, SIAH2, EIF4A2, SLCO4C1, FAHD2A, KLF6, ANKIB1, ULK3,
FAM111A, NFE2L2, RBL1, NCOR1, NCBP3, BSG, NFATC4, CTU2, GTF3C3, CCDC88C, DMTF1, GPRC5A, JKAMP, MRPL28, KLF4, C19orf73, ZHX2, LOC100306951, CAPS2, ATF7IP, PNN, LRRC47, RAB2B, RGS9, NACA4P,
MTMR14, KCTD5, BCL2L2, DNAJC22, BFAR, POLR1G, SKA2, SPATA2, FAM217B, MDM2, SCARNA6, ASF1A, UGDH, SGPP1, OSGIN1, PIERCE2, PPP2R5E, LOC100616668, SQLE, C1orf21, DUSP2, ATG5, SEMA4B, NECTIN4, CDC42SE1,
AMOTL2, TSC22D2, CEP170, DDX19B, UFL1, APOLD1, USP30, VSIG10, MIR4515, DNAJC25-GNG10, IKBIP, TLCD1, CALM1, GATAD1, GNAI3, SLC35A4, EDEM1, RGS5, ZEB1, SPTSSB, LINC01547, ZER1, FAM227B, FADS1, SLC45A4,
WASHC5, RC3H2, ARG2, BACC1, DNAJC25, MIPOL1, CTDSP1, ANLN, NUDT19, AP5M1, PIM1, ZFAT, MCM10, DDB2, TTLL4, PSMD9, PALS1, CPNE4, MRPL58, AXDND1, LOC645431, ARL6, SLC12A9, UTP3, PABPC1L,
RMDN1, MAPK14, TIPARP-AS1, ANKRD37, THEM6, NEUROD4, ATF2, CENPP, SYT11, TEAD1, SNRPE, SEC24B, EPS8, CDC73, ABCD4, ZFYVE26, LINC01555, MISP, FAM131A, PGAM5, VCL, C9orf43, PDCD10, UTP25, COQ4,
FAM3C, TRIM7, KCTD3, CEP350, ALKBH1, TSEN15, RUSC1-AS1, AVPI1, MIR4708, ENOPH1, EBAG9, TRUB2, HSPA9, DPF1, DBI, PIK3R1, PRR15L, GPN3, KIF11, TOP3B, C2orf76, FOSL2, SDAD1, CENPL, UNC13D,
CPPED1, SRRM3, TRMT2A, NME1-NME2, SEC13, APRT, MLLT11, VPS33A, RABGAP1L, SLC25A24, HNRNPD, HIGD2B, POT1, CALR, DGKE, MIR1280, DBF4, TOX4, NSMCE2, EHD1, FKBP9, PDCD6, NDUFAB1, LMCD1, ZC3H6,
PROSER1, EPCIP-AS1, IST1, TSLIG3B, ADGRE5, NBEAL1, ODR4, RPS14, NQO1, LOC647323, KRT18, FFAR2, ADCK1, NR2F2, PWWP2A, ITGB1, KYAT1, LATS1, STX16, TTLL5, DLGAP1-AS1, ESYT2, POLR3E, POLDIP2, SNX1,
CCDC83, TMEM245, TIPARP, RPS27L, TMED9, MATCAP2, MRPL1, EIF2B5, PLS1, E2F6, ZNF706, NTAQ1, DDX18, CCNK, XPC, LOC81691, EEF1AKMT3, JAK2, MAP2K1, RPRD2, AP1M1, DEGS1, MAPK1IP1L, CEP83, PLCXD2,
MRPS10, KTN1, EEF2K, ASB13, MARCHF7, LOC100288428, OVOL1, HYOU1, KDM1A, MAPK6, LNPEP, PTK6, LINC01588, CDC25B, SLC5A6, FAM117B, MIR4530, URM1, IFRD1, FANCM, MRPL39, UBE2D2, USPL1, VDAC2, ANKRD40,
ANKRD39, PCNX4, CSRNP2, ATL3, HCFC2, PLEKHA8P1, GOLGA8B, LRRC58, PPDPF, LOC100131208, RAET1L, GNB2, ARK2N, DMRT2, RNF44, RPS19, PCYT1A, PXMP2, STAT1, G6PC3, VIM, LOC219347, TPR, WDHD1, DHRS13,
CAPRIN1, ID1, ZCCHC4, PEX16, AP4E1, AUP1, LACTB2, MAML3, SSBP2, CDK1, ABCB8, LOC729852, ESS2, EID2, AHI1-DT, FLJ40852, AHI1, CNST, SLC20A1, AANAT, RMND1, DDX55, MSI2, INTS12, BBS9,
UBR5, FRA10AC1, VPS11, SCO1, TBC1D31, VPS37D, PSMD3, SLC33A2, KCTD18, CLIC4, ITGAV, ADRM1, FA2H, UNC5B, PPP4R3A, HACD1, HNRNPH3, MBLAC2, AEBP2, ZNF3, POLD3, MIS18BP1, LOC100507589, RASAL1, INTS8,
JMJD6, LY6E-DT, AGXT, NOXA1, PRKAB1, NUDT6, CCNC, LINC00482, A1BG, ECE2, ASB6, SLC37A3, PSME3, IER2, DSP, RRP15, FANCD2, FXR1, ERG28, TDRKH, SLC71A1, ABHD12, ZSCAN25, SEC23A, RANBP1,
PFAS, FGFR1OP2, GPR39, TTC31, LMNB1, CTCF, SHQ1, MAN2C1, BCL2L2-PABPN1, PPWD1, MCEE, LOC100506939, LINC00479, LRRC8A, TEF, ENTPD5, PRUNE2, DPY19L4, FHIP2A, BARD1, NAPA, NR1H2, ZNF778, FAM161B, RTN4,
MIR324, DTWD1, DEPDC1B, INTS5, ZNF114, NIPBL, STX10, FAM201A, GBA1, COA1, CENPW, ANKRD1, ESYT3

Set: HDAC2 MCF-7 hg19
